transported
Homo sapiens, Harmonizome dataset GeneRIF Biological Term Annotations

Set type: biological term
Association: gene-biological term associations from literature-supported statements describing functions of genes
Measurement: association by literature curation

Genes (97):
- POU2F2 (POU class 2 homeobox 2)
- SLC26A3 (solute carrier family 26 member 3)
- ELOVL4 (ELOVL fatty acid elongase 4)
- CERK (ceramide kinase)
- VAMP3 (vesicle associated membrane protein 3)
- KIF5B (kinesin family member 5B)
- ADAM17 (ADAM metallopeptidase domain 17)
- CALU (calumenin)
- GRIA2 (glutamate ionotropic receptor AMPA type subunit 2)
- MDM4 (MDM4 regulator of p53)
- NUCLEOLIN (nucleolin multifunctional protein)
- CD74 (CD74 molecule)
- PRKN (parkin RBR E3 ubiquitin protein ligase)
- DMP1 (dentin matrix acidic phosphoprotein 1)
- DAG1 (dystroglycan 1)
- ERAP1 (endoplasmic reticulum aminopeptidase 1)
- SYNCRIP (synaptotagmin binding cytoplasmic RNA interacting protein)
- ICAM1 (intercellular adhesion molecule 1)
- EGFR (epidermal growth factor receptor)
- WASF2 (WASP family member 2)
- SEC61A1 (SEC61 translocon subunit alpha 1)
- TARDBP (TAR DNA binding protein)
- SIRT3 (sirtuin 3)
- BDNF (brain derived neurotrophic factor)
- HSPA5 (heat shock protein family A (Hsp70) member 5)
- STX6 (syntaxin 6)
- NDEL1 (nudE neurodevelopment protein 1 like 1)
- SGSH (N-sulfoglucosamine sulfohydrolase)
- APTX (aprataxin)
- ABCC3 (ATP binding cassette subfamily C member 3)
- SLC6A8 (solute carrier family 6 member 8)
- STIM1 (stromal interaction molecule 1)
- SLC16A1 (solute carrier family 16 member 1)
- ARSG (arylsulfatase G)
- SLC22A6 (solute carrier family 22 member 6)
- MIR210 (microRNA 210)
- MPO (myeloperoxidase)
- NPC1 (NPC intracellular cholesterol transporter 1)
- ABCC1 (ATP binding cassette subfamily C member 1 (ABCC1 blood group))
- SLC22A1 (solute carrier family 22 member 1)
- SLC7A6 (solute carrier family 7 member 6)
- APP (amyloid beta precursor protein)
- SLC11A2 (solute carrier family 11 member 2)
- MAPT (microtubule associated protein tau)
- CHRNA7 (cholinergic receptor nicotinic alpha 7 subunit)
- MIR21 (microRNA 21)
- GLRA1 (glycine receptor alpha 1)
- ULBP2 (UL16 binding protein 2)
- LPL (lipoprotein lipase)
- MIR223 (microRNA 223)
- SNCA (synuclein alpha)
- SNAI1 (snail family transcriptional repressor 1)
- ABCD1 (ATP binding cassette subfamily D member 1)
- SLC37A4 (solute carrier family 37 member 4)
- SLC26A6 (solute carrier family 26 member 6)
- ABCB1 (ATP binding cassette subfamily B member 1)
- KIF11 (kinesin family member 11)
- SPRED1 (sprouty related EVH1 domain containing 1)
- MYOD1 (myogenic differentiation 1)
- NMNAT2 (nicotinamide nucleotide adenylyltransferase 2)
- ABCG2 (ATP binding cassette subfamily G member 2 (JR blood group))
- SLC39A4 (solute carrier family 39 member 4)
- KIT (KIT proto-oncogene, receptor tyrosine kinase)
- MAPKAPK3 (MAPK activated protein kinase 3)
- RPLP1 (ribosomal protein lateral stalk subunit P1)
- SLC7A5 (solute carrier family 7 member 5)
- ABCC6 (ATP binding cassette subfamily C member 6)
- KIF3B (kinesin family member 3B)
- CCDC120 (coiled-coil domain containing 120)
- SLC2A4 (solute carrier family 2 member 4)
- ADAM10 (ADAM metallopeptidase domain 10)
- SORL1 (sortilin related receptor 1)
- ARF6 (ARF GTPase 6)
- SP1 (Sp1 transcription factor)
- PABPC1 (poly(A) binding protein cytoplasmic 1)
- TP53 (tumor protein p53)
- TDP1 (tyrosyl-DNA phosphodiesterase 1)
- SCARB2 (scavenger receptor class B member 2)
- TRIM21 (tripartite motif containing 21)
- DUX1 (double homeobox 1)
- ETV4 (ETS variant transcription factor 4)
- BACE1 (beta-secretase 1)
- NTF3 (neurotrophin 3)
- AHRR (aryl hydrocarbon receptor repressor)
- CROT (carnitine O-octanoyltransferase)
- NF1 (neurofibromin 1)
- FOLR1 (folate receptor alpha)
- PKP4 (plakophilin 4)
- KCNC1 (potassium voltage-gated channel subfamily C member 1)
- DYNLL1 (dynein light chain LC8-type 1)
- ITGA2B (integrin subunit alpha 2b)
- LCK (LCK proto-oncogene, Src family tyrosine kinase)
- RAPGEF2 (Rap guanine nucleotide exchange factor 2)
- SLC15A1 (solute carrier family 15 member 1)
- DUX4L1 (double homeobox 4 like 1 (pseudogene))
- SLC12A2 (solute carrier family 12 member 2)
- RPLP2 (ribosomal protein lateral stalk subunit P2)
